Organism: Homo sapiens
Source: Rat Genome Database disease ontology annotations
Evidence codes: IAGP association of genotype and phenotype

Genes annotated directly (1):
- PIGT (phosphatidylinositol glycan anchor biosynthesis class T): IAGP from ClinVar; IAGP from OMIM; IAGP from ClinVar PMID:17576681; 4 more

Disease: multiple congenital anomalies-hypotonia-seizures syndrome 3
A multiple congenital anomalies-hypotonia-seizures syndrome that is characterized by neonatal hypotonia, lack of psychomotor development, seizures, dysmorphic features, and variable congenital anomalies involving the cardiac, urinary, and gastrointestinal systems and that has material basis in homozygous or compound heterozygous mutation in the PIGT gene on chromosome 20q13.
Identifier: DOID:0080140
Synonyms: GLYCOSYLPHOSPHATIDYLINOSITOL BIOSYNTHESIS DEFECT 7; GPIBD7; Light Fixation Seizure Syndrome; MCAHS3; M Syndrome
Parent terms: is a autosomal recessive disease; is a multiple congenital anomalies-hypotonia-seizures syndrome; is a retinitis pigmentosa; is a intellectual disability; is a Glycosylphosphatidylinositol Deficiency; is a Multiple Abnormalities
